GO term: positive regulation of mitochondrial DNA replication
Species: Bos taurus
Database: Gene Ontology annotations
Description: Any process that increases the rate, frequency or extent of the process in which new strands of DNA are synthesized in the mitochondrion.
Identifier: GO:0090297
Parent terms: is a regulation of mitochondrial DNA replication; is a positive regulation of mitochondrial DNA metabolic process; is a positive regulation of DNA-templated DNA replication
Regulates: positively regulates mitochondrial DNA replication
Aspect: biological process
Evidence codes: IBA biological aspect of ancestor; ISS sequence or structural similarity

Genes annotated directly (2):
- ENDOG (endonuclease G): involved in, ISS
- SSBP1 (single stranded DNA binding protein 1): involved in, ISS; IBA
